Organism: Gallus gallus
Source: Gene Ontology annotations
Aspect: molecular function
Evidence codes: IEA electronic annotation

Genes annotated directly (1):
- DHRSX (dehydrogenase/reductase X): enables, IEA

GO term: dolichal reductase (NADPH) activity
Catalysis of the reaction: a di-trans,poly-cis-dolichol + NADP+ = a di-trans,poly-cis-dolichal + NADPH + H+.
Identifier: GO:0160197
Synonyms: dolichal reductase [NAD(P)+] activity
Parent terms: is a oxidoreductase activity, acting on the CH-CH group of donors, NAD or NADP as acceptor
